Organism: Homo sapiens
Source: Harmonizome dataset Pathway Commons Protein-Protein Interactions
Set type: interacting protein
Association: protein-protein associations from low-throughput or high-throughput protein-protein interaction data
Measurement: association by data aggregation

Genes (1436):
ABCD3, ABCF1, ABCF3, ABR, ACAD11, ACAP2, ACIN1, ACOT11, ACTB, ACTC1, ACTG1, ACTL6A, ACTN4, ACTR1A, ACTR2, ADAM10, ADIPOR1, ADISSP, ADNP, ADRM1, AFAP1, AFG2A, AFG2B, AFG3L2, AGK,
AGPS, AHNAK, AIDA, AIFM1, AKAP8, AKAP8L, AKR1C3, AKT1S1, AMOT, AMOTL1, ANAPC1, ANAPC2, ANAPC7, ANKRD11, ANKRD24, ANLN, ANXA1, ANXA11, ANXA2, ANXA3, ANXA4, ANXA5, ANXA6, ANXA7, ANXA9,
AP1B1, AP1G1, AP1M2, AP2A1, AP2B1, AP3B1, AP3D1, APBB1IP, API5, AQR, ARAP1, ARCN1, ARF1, ARF4, ARF5, ARFGEF2, ARFIP1, ARGLU1, ARHGAP35, ARHGAP8, ARHGEF1, ARHGEF10L, ARHGEF2, ARID1A, ARL1,
ARL2, ARL3, ARL6IP1, ARL8A, ASAH1, ASPSCR1, ATAD2, ATF3, ATG2B, ATG5, ATG7, ATM, ATP1B1, ATP2A3, ATP5F1A, ATP5F1B, ATP5MF, ATP6V0C, ATP6V0D1, ATP6V1A, ATP6V1B2, ATP6V1C1, ATP6V1C2, ATP6V1D, ATP6V1E1,
ATP6V1G1, ATP6V1H, ATR, ATRX, AUP1, AURKA, AURKB, BABAM1, BAG2, BAZ1A, BAZ1B, BCAP29, BCAP31, BCAS2, BCCIP, BCL7C, BCLAF1, BDH1, BET1, BID, BIN1, BLM, BLOC1S5, BLOC1S6, BOC,
BRD2, BRD4, BRD7, BRD8, BRIX1, BRMS1, BTAF1, BUB1, BUB1B, BUB3, BZW1, BZW2, CAB39, CACYBP, CAD, CADPS2, CALM1, CALR, CALU, CAMK2D, CAND1, CANX, CAPG, CAPZA1, CARD10,
CASK, CAVIN1, CAVIN3, CBFB, CBX1, CBX3, CBX5, CCDC106, CCDC47, CCDC50, CCDC85B, CCDC85C, CCNB1, CCND1, CCNT1, CCT2, CCT3, CCT4, CCT5, CCT6A, CCT7, CCT8, CDC16, CDC20, CDC23,
CDC27, CDC37, CDC42, CDC42BPB, CDC5L, CDC73, CDCA2, CDIPT, CDK1, CDK12, CDK3, CDK4, CDK5, CDK9, CDKN2AIP, CDKN2C, CDYL, CEBPZ, CENPF, CENPV, CEP126, CETN3, CFL1, CHAF1A, CHAF1B,
CHCHD3, CHD1L, CHD3, CHD4, CHD7, CHD8, CHEK1, CHERP, CHMP1A, CHMP1B, CHMP2A, CHMP5, CHP1, CISD2, CKAP4, CKAP5, CKMT2, CLASP1, CLINT1, CLN3, CLP1, CLPB, CLTA, CLTC, CMYA5,
CNN2, CNOT1, CNOT10, CNOT12, CNOT3, CNPY3, CNST, COG3, COG4, COMMD3, COPA, COPB1, COPB2, COPE, COPG1, COPG2, COPS3, COPS5, COPS6, COPZ1, COX15, COX17, CPE, CPNE1, CPNE3,
CPSF1, CPSF2, CPSF3, CPSF4, CPSF7, CPT1A, CRADD, CRCT1, CRIPTO, CSE1L, CSK, CSNK1A1, CSNK2A2, CSTF3, CTNNA1, CTNNB1, CTNND1, CTPS1, CTTN, CUL1, CWC15, CYC1, DCTN1, DCTN2, DCTN3,
DDB1, DDIT4, DDX1, DDX17, DDX19A, DDX19B, DDX20, DDX21, DDX23, DDX27, DDX39A, DDX39B, DDX3X, DDX41, DDX42, DDX46, DDX47, DDX5, DDX6, DEFB1, DEPDC7, DFFA, DGKK, DGKQ, DHX15,
DHX8, DHX9, DIAPH1, DIAPH3, DICER1, DIDO1, DKC1, DMAP1, DNAAF10, DNAJA1, DNAJA2, DNAJA3, DNAJB11, DNAJB12, DNAJB2, DNAJB6, DNAJC13, DNM1L, DNM2, DNMBP, DNTTIP2, DOCK1, DOCK2, DOCK5, DOCK6,
DOCK8, DPF2, DRG1, DSP, DST, DTYMK, DUSP3, DYNC1H1, DYNC1I2, DYNC1LI1, DYNC1LI2, DYNLL1, DYNLL2, EBNA1BP2, ECPAS, ECSIT, ECT2, EDC4, EED, EEF1A1, EEF1G, EEFSEC, EFTUD2, EHD1, EHD4,
EHMT1, EIF2B1, EIF2B2, EIF2B3, EIF2B4, EIF2B5, EIF2D, EIF2S1, EIF2S2, EIF2S3, EIF3B, EIF3E, EIF3G, EIF3H, EIF3I, EIF3L, EIF4A1, EIF4A2, EIF4A3, EIF4G2, EIF5B, ELAVL1, ELF2, ELMO3, ELP1,
ENAH, EP400, EPB41L2, EPB41L3, EPHA2, EPPK1, EPS8, EPS8L2, EPS8L3, ERAL1, ERBIN, ERC1, ERCC1, ERCC6L, ERGIC1, ERGIC3, ERLIN1, ERLIN2, ESYT2, ETF1, ETHE1, ETV3, ETV5, ETV6, EWSR1,
EXOC1, EXOC2, EXOC3, EXOC4, EXOC5, EXOC6, EXOC7, EXOC8, EXOSC10, EXOSC6, FAF1, FANCD2, FANCI, FAS, FASN, FEN1, FERMT1, FEZ1, FGD4, FHL2, FHOD1, FIP1L1, FLNA, FLNB, FLOT1,
FN1, FNBP1L, FOSL1, FOXP1, FRMPD3, FUBP1, FUS, FXR1, FYTTD1, G3BP2, GAA, GANAB, GAPDH, GATAD2A, GATAD2B, GBF1, GC, GCFC2, GCN1, GDI2, GEMIN2, GEMIN4, GEMIN6, GIGYF2, GIT1,
GLYR1, GMPS, GNA11, GNA14, GNAI1, GNAI2, GNAI3, GNAS, GNB1, GNB3, GNE, GOLGB1, GOLIM4, GOLPH3, GOPC, GOSR1, GOSR2, GPRC5A, GPS2, GRB2, GRIPAP1, GRN, GSDME, GSK3B, GSPT1,
GSTM4, GTF2I, GTF3C1, GTF3C2, GTF3C3, GTF3C4, GTF3C5, GTPBP1, GTPBP4, GULP1, H1-10, H3C2, HAP1, HAUS7, HBS1L, HCFC1, HDAC1, HDAC11, HDAC2, HDLBP, HEATR1, HELLS, HEMGN, HERC2, HGS,
HHIP, HIC2, HIP1R, HIRA, HJURP, HLA-C, HLA-DQA1, HLTF, HMGB1, HMOX2, HNRNPA0, HNRNPA1, HNRNPA2B1, HNRNPA3, HNRNPAB, HNRNPC, HNRNPD, HNRNPF, HNRNPH1, HNRNPK, HNRNPM, HNRNPR, HNRNPU, HOOK1, HPDL,
HSD17B12, HSP90AA1, HSP90AB1, HSP90B1, HSPA12A, HSPA1B, HSPA1L, HSPA5, HSPA6, HSPA8, HSPA9, HSPB1, HSPB3, HSPBP1, HSPD1, HSPE1, HTATSF1, HTT, HUWE1, ID2, IGF2BP3, IK, IKZF1, ILF2, ILF3,
ILK, ILKAP, IMMT, INTS1, INTS12, INTS13, INTS3, INTS6, INTS8, IPCEF1, IPO5, IPO7, IPO9, IQGAP1, IQGAP2, IQGAP3, IRAK1, IST1, ITGB3BP, ITPK1, JAK1, KANSL1, KDM1A, KHDRBS1, KIF11,
KIF18A, KIF1A, KIF20B, KIF21A, KIF27, KIF2A, KIF2C, KIF4A, KIF5B, KIFBP, KIFC1, KLC1, KLC2, KLC4, KLHL20, KLK10, KMT2D, KNL1, KPNA1, KPNA2, KPNB1, KTI12, LAMA4, LAMP1, LAMTOR5,
LAS1L, LATS1, LDLRAP1, LENG9, LGALS1, LGMN, LGR5, LIMS1, LIN7C, LMNA, LMNB1, LMO7, LMTK2, LRCH4, LRP10, LRRC1, LRRC40, LRRC47, LRRK2, LRWD1, LUC7L2, MACF1, MAD1L1, MAD2L1, MAD2L1BP,
MAGED2, MAGEE2, MAIP1, MAP2K2, MAP2K3, MAP2K4, MAP2K5, MAP2K7, MAP7, MAPK1, MAPK14, MAPK3, MAPK7, MAPK8, MAPK8IP3, MAPKAPK3, MAPRE1, MARK2, MATR3, MAX, MBD3, MCCC2, MCM2, MDN1, MED12,
MED12L, MED16, MED4, MELK, METTL13, MKI67, MLF2, MLH1, MLKL, MLLT3, MNAT1, MOB4, MORF4L1, MORF4L2, MOSPD2, MPHOSPH6, MPP2, MRE11, MRPL50, MRPL53, MRPS12, MRPS6, MSH2, MSH6, MTA2,
MTA3, MTOR, MTREX, MVP, MYBBP1A, MYC, MYCBP2, MYH9, MYO15B, MYO7B, MYOF, MZT2B, NABP2, NACA, NACC1, NAP1L4, NAPG, NAT10, NBN, NCAPD2, NCAPG, NCAPH, NCOR1, NCOR2, NDC80,
NDUFA10, NDUFAF3, NDUFS2, NELFB, NELFCD, NF1, NF2, NFIC, NFKB2, NIBAN2, NIPBL, NOLC1, NONO, NOP2, NOP56, NOTCH1, NPEPPS, NPM1, NR2C2, NR2F2, NR2F6, NRAS, NRBP1, NRG1, NSF,
NSMCE3, NSUN5, NUCLEOLIN, NUDC, NUDT21, NUF2, NUMA1, NUP107, NUP133, NUP153, NUP155, NUP205, NUP37, NUP50, NUP62, NUP85, NUP93, NUP98, OBI1, OLA1, OPA1, ORC2, ORC3, OSBP, OSBPL10,
OXSR1, P3H1, PABPC1, PABPC4, PABPN1, PAEP, PAFAH1B3, PAK1, PAK4, PARP1, PARP4, PARVA, PARVB, PAXBP1, PAXIP1, PBRM1, PCBP1, PCBP2, PCDHA4, PCF11, PCNT, PDCD11, PDCD4, PDCD5, PDCD6,
PDCD6IP, PDLIM7, PDRG1, PDS5A, PDS5B, PELO, PELP1, PES1, PFDN1, PFDN2, PFDN6, PFKM, PFKP, PFN1, PGAM5, PGAP1, PHB1, PHB2, PHGDH, PHIP, PHLDB2, PIAS4, PICALM, PIH1D1, PIK3C2B,
PIK3R1, PIK3R4, PIN1, PITPNA, PITPNB, PITRM1, PKN2, PKP3, PLA2G4A, PLA2G4B, PLEC, PLEK2, PLEKHA2, PLEKHA4, PLEKHA5, PLEKHA7, PLEKHF2, PLEKHG3, PLEKHH1, PLIN3, PLK1, PLRG1, PLS1, PML, PNN,
PNP, POGZ, POLD1, POLE, POLR1A, POLR1B, POLR1C, POLR2A, POLR2B, POLR2C, POLR2E, POLR3D, POLR3E, POLR3F, POT1, PPAN, PPFIA1, PPM1A, PPM1D, PPP1CA, PPP1CB, PPP1CC, PPP1R10, PPP1R11, PPP1R13B,
PPP1R13L, PPP1R18, PPP1R2, PPP1R7, PPP1R8, PPP1R9A, PPP1R9B, PPP2CA, PPP2R1A, PPP2R1B, PPP3CB, PPP4R3A, PPP5C, PPP6R1, PPP6R3, PPT1, PQBP1, PRAF2, PRCC, PRDX2, PRKAB1, PRKAG1, PRKAR2A, PRKCD, PRKDC,
PRMT1, PRMT5, PRP4K, PRPF19, PRPF3, PRPF40A, PRPF6, PRPF8, PSEN1, PSG9, PSMC1, PSMC2, PSMC3, PSMC4, PSMC5, PSMC6, PSMD1, PSMD11, PSMD12, PSMD13, PSMD2, PSMD3, PSPC1, PSTPIP2, PTBP1,
PTBP2, PTBP3, PTK2, PTP4A1, PTPN1, PUF60, PUM1, PUM2, PURA, PWP1, QPCTL, RAB10, RAB11B, RAB13, RAB14, RAB17, RAB18, RAB19, RAB1A, RAB21, RAB23, RAB27A, RAB2A, RAB33B, RAB35,
RAB3GAP1, RAB43, RAB5A, RAB5B, RAB5C, RAB6A, RAB7A, RAB8A, RAB9A, RABAC1, RABEP1, RABL3, RABL6, RAC1, RACGAP1, RACK1, RAD18, RAD21, RAD50, RAE1, RALA, RALB, RALY, RAN, RANBP1,
RANBP17, RANBP2, RANGAP1, RAP1A, RAP1GDS1, RAP2B, RAPGEF4, RARS1, RASL11A, RAVER1, RB1, RBBP4, RBBP5, RBBP6, RBBP7, RBM10, RBM12B-AS1, RBM14, RBM15, RBM17, RBM22, RBM28, RBM34, RBM39, RBM4,
RBM45, RBM5, RBM7, RBMS2, RBMX, RBPJ, RBX1, RCN1, RCN2, RCOR1, RCOR2, RFC2, RFC3, RFC4, RFC5, RFX1, RFX5, RHEB, RHOA, RHOH, RHOT1, RHOT2, RIMS1, RING1, RINT1,
RIOK1, RIT1, RMI1, RMI2, RMND1, RNF10, RNF130, RNF17, RNF2, RNF32-DT, ROCK2, RPA2, RPA3, RPAP3, RPL12, RPL13, RPL19, RPL22, RPL23A, RPL24, RPL3, RPL31, RPL36, RPL37A, RPL4,
RPL7A, RPL8, RPLP0, RPLP1, RPN2, RPS13, RPS14, RPS18, RPS19, RPS25, RPS27L, RPS3, RPS6KA4, RPS6KA5, RPS6KB2, RRAS2, RRM1, RRP12, RRP1B, RSF1, RSU1, RTCB, RTN3, RUNX1, RUVBL1,
RUVBL2, RXRB, S100A8, SACM1L, SAFB, SAFB2, SAR1A, SART1, SAT1, SBF1, SCAF8, SCAMP1, SCAMP2, SCAMP3, SCARB2, SCFD1, SCFD2, SCP2, SCRIB, SCYL2, SDF2L1, SDF4, SEC16A, SEC22B, SEC23A,
SEC23B, SEC24C, SEC31A, SEC31B, SEC61A1, SEC61A2, SEC61B, SEH1L, SEL1L, SELENBP1, SENP3, SEPTIN10, SEPTIN11, SEPTIN14, SEPTIN2, SEPTIN7, SEPTIN8, SEPTIN9, SERPINB9, SERPINH1, SETDB1, SETX, SF3A1, SF3A2, SF3A3,
SF3B1, SF3B2, SF3B3, SF3B4, SFI1, SFPQ, SFT2D3, SFXN4, SGK3, SH3BP4, SHB, SHC1, SHOC2, SHROOM3, SIGMAR1, SIN3A, SIRT3, SIRT7, SKP1, SLC25A10, SLC25A11, SLC25A22, SLC25A33, SLC25A42, SLC30A9,
SMAD2, SMAD4, SMARCA2, SMARCA4, SMARCA5, SMARCAD1, SMARCB1, SMARCC1, SMARCC2, SMARCD1, SMARCE1, SMC1A, SMC2, SMC3, SMC4, SMCHD1, SMN2, SMPD3, SMTN, SNAP23, SNAPC4, SND1, SNF8, SNPH, SNRNP200,
SNRNP40, SNRNP70, SNRPA, SNRPA1, SNRPB2, SNRPD1, SNRPD3, SNRPE, SNRPN, SNU13, SNUPN, SNW1, SNX1, SNX12, SNX13, SNX14, SNX2, SNX3, SNX4, SNX5, SON, SPECC1L, SPEN, SPG7, SPTAN1,
SPTBN1, SQSTM1, SREK1, SRP19, SRP54, SRP68, SRP72, SRP9, SRRM1, SRRM2, SRSF1, SRSF11, SRSF2, SRSF3, SRSF4, SRSF5, SRSF6, SRSF7, SSBP1, SSR1, SSUH2, STAB1, STAG1, STAG2, STAM,
STAMBPL1, STARD10, STARD5, STAT1, STAT3, STEAP3, STK24, STOML2, STX12, STX16, STX17, STX18, STX3, STX4, STX5, STXBP2, STXBP3, SUCLG1, SUGT1, SULT1E1, SUMO1, SUMO2, SUPT16H, SUPT6H, SUPV3L1,
SWAP70, SYK, SYMPK, SYNCRIP, SYNE2, SYNJ2BP, TAF12, TAF15, TAF5L, TAF9, TAGLN2, TANC2, TAOK1, TAP1, TAP2, TARDBP, TBC1D4, TBL1XR1, TCF12, TCP1, TEC, TELO2, TERF2IP, TF, TFAM,
TFIP11, TFRC, TGIF1, THAP1, THOC1, THOC2, THRAP3, TIAL1, TJP1, TJP2, TK1, TKT, TLN1, TLN2, TM9SF1, TMED10, TMED9, TMOD3, TMPO, TMSB4X, TNFAIP2, TNFAIP8, TNPO1, TOM1, TOP3A,
TOR1AIP1, TOX4, TP53, TP53BP1, TP53BP2, TPR, TPRN, TPX2, TRAP1, TRAPPC3, TRAPPC4, TRDMT1, TRIM21, TRIM24, TRIM28, TRIP12, TRIP13, TRMT1L, TRRAP, TRUB1, TSG101, TSN, TSPAN6, TTC27, TTF2,
TTK, TUBA1A, TUBA1C, TUBA3E, TUBA4A, TUBB, TUBB1, TUBB3, TUBB4B, TUBG1, TUBGCP2, TUBGCP3, TUBGCP4, TUFM, TWF1, TXLNA, TXLNG, TXN, U2AF1, U2AF2, U2SURP, UBA5, UBA52, UBC, UBE2M,
UBE2N, UBE2Q1, UBE2S, UBE2V2, UBL4A, UBN1, UBR5, UCHL3, UCHL5, UGDH, UHRF1, ULK3, UMPS, UNC45A, UNC93B1, UPF1, UPF2, UQCRH, URGCP, URI1, USE1, USH1C, USO1, USP10, USP24,
USP39, USP48, USP8, USP9X, UTP14A, UTP18, UTP4, UTP6, VAC14, VAMP3, VAMP7, VAMP8, VAPA, VAPB, VASP, VAV2, VCP, VDAC2, VIM, VIPAS39, VPS16, VPS18, VPS25, VPS26A, VPS28,
VPS29, VPS33A, VPS33B, VPS35, VPS36, VPS37B, VPS4A, VPS4B, VPS51, VRK1, VTA1, VTI1A, WAPL, WASF2, WASHC2A, WASL, WDR18, WDR33, WDR36, WDR5, WDR62, WDR74, WDR82, WIZ, WRNIP1,
WWC1, XAB2, XPO1, XPO4, XPO5, XPO6, XPO7, XPOT, XRCC6, XRN2, YBX1, YBX2, YBX3, YEATS4, YLPM1, YTHDC2, YWHAE, YWHAG, YWHAH, YWHAQ, YWHAZ, YY1, ZBTB7C, ZC3HC1, ZFPL1,
ZFR, ZFYVE1, ZFYVE9, ZMYM2, ZNF24, ZNF326, ZNF638, ZRANB2, ZW10, ZWILCH, ZWINT

Gene list: RIF1
replication timing regulatory factor 1. This gene encodes a protein that shares homology with the yeast teleomere binding protein, Rap1 interacting factor 1. This protein localizes to aberrant telomeres may be involved in DNA repair. Alternate splicing results in multiple transcript variants. [provided by RefSeq, Apr 2010] (NCBI Entrez Gene Database, 55183)
Link: http://www.ncbi.nlm.nih.gov/gene/55183
